Organism: Rattus norvegicus
Source: Gene Ontology annotations
Aspect: molecular function
Evidence codes: IEA electronic annotation

Genes annotated directly (1):
- Csf2 (colony stimulating factor 2): enables, IEA

GO term: granulocyte macrophage colony-stimulating factor receptor binding
Binding to a granulocyte macrophage colony-stimulating factor receptor.
Identifier: GO:0005129
Synonyms: GM-CSF receptor binding; granulocyte macrophage colony stimulating factor receptor binding
Parent terms: is a cytokine receptor binding; is a growth factor receptor binding
